# PREGNENOLONE SULPHATE

Organism: Homo sapiens
Source: DGIdb

Targets (5):
- GLRA1 (glycine receptor alpha 1): inhibitor; GuideToPharmacology
- GLRA2 (glycine receptor alpha 2): inhibitor; GuideToPharmacology
- GLRB (glycine receptor beta): inhibitor; GuideToPharmacology
- TRPM1 (transient receptor potential cation channel subfamily M member 1): activator; GuideToPharmacology
- TRPM3 (transient receptor potential cation channel subfamily M member 3): activator; GuideToPharmacology
